Organism: Homo sapiens
Source: Human Phenotype Ontology gene annotations

Genes with this phenotype in their diseases (2):
- IHH (Indian hedgehog signaling molecule): brachydactyly type A1 (OMIM:112500)
- PIGN (phosphatidylinositol glycan anchor biosynthesis class N): Multiple congenital anomalies-hypotonia-seizures syndrome (ORPHA:280633, occasional)

Phenotype: Proportionate shortening of all digits
Identifier: HP:0006165
Parent terms: is a Aplasia/Hypoplasia of fingers
